urinary bladder cancer
Homo sapiens, DISEASES (Jensen lab), knowledge channel; confidence from 1 to 5

An urinary system cancer that results in malignant growth located in the urinary bladder.

Identifier: DOID:11054
Synonyms: bladder cancer; bladder cancers; cancer of bladder; cancer of the bladder; malignant tumor of urinary bladder; tumor of the bladder
Parent terms: is a urinary system cancer; is a Urinary Bladder Neoplasm

Genes annotated directly: confidence 5, MedlinePlus (27):
CDKN2A, KMT2C, PIK3CA, HRAS, KMT2D, KMT2A, KMT2B, RB1, FGFR3, FAT1, TP53, MDM2, CCNE1, EP300, ELF3, KDM6A, ERBB2, PTEN, ARID1A, RHOB, SPTAN1, ATM, RAC1, STAG2, CREBBP,
CDKN1A, RAF1
